# P00028 Heterotrimeric G protein signaling pathway rod outer segment phototransduction

Organism: Rattus norvegicus
Source: miEAA, miRWalk Pathways mature

microRNAs (2):
- rno-miR-290
- rno-miR-1-3p
